MIR3652 (Homo sapiens): relations recorded in curated interaction databases

MIR3652 interacts with HNRNPH1 (BioGRID) [PMID 26760575]; MOV10 (BioGRID) [PMID 22658674]; RIGI (BioGRID) [PMID 32513696]; SHMT2 (BioGRID) [PMID 22658674].